# mitotic DNA replication checkpoint signaling

Organism: Schizosaccharomyces pombe
Source: Gene Ontology annotations
Aspect: biological process
Evidence codes: IBA biological aspect of ancestor; IGI genetic interaction; IMP mutant phenotype; NAS non-traceable author statement

A signal transduction process that contributes to a mitotic DNA replication checkpoint.

Genes annotated directly (15):
- cds1 (replication checkpoint kinase cds1): involved in, IMP PMID:11313465
- crb2 (DNA repair protein): involved in, IMP PMID:9928931
- ctp1 (CtIP family endonuclease): involved in, IMP PMID:21098122
- dfp1 (Hsk1-Dfp1 kinase complex regulatory subunit Dfp1): involved in, IMP PMID:10409743; NAS PMID:10409743; IMP PMID:11402029
- hsk1 (Dbf4(Dfp1)-dependent protein kinase Hsk1): involved in, NAS PMID:10409743; IMP PMID:11359920
- hus1 (checkpoint clamp complex protein Hus1): involved in, IMP PMID:9180692; IBA
- mrc1 (claspin): involved in, IMP PMID:11715016; IGI with cds1 PMID:11715017; IMP PMID:11715017; IMP PMID:14585996; 2 more
- mus81 (Holliday junction resolvase subunit Mus81): involved in, IMP PMID:11073977
- rad1 (checkpoint clamp complex protein Rad1): involved in, IMP PMID:8590806
- rad17 (RFC-like checkpoint protein Rad17): involved in, IMP PMID:8846774; IBA
- rad24 (14-3-3 protein Rad24): involved in, IMP PMID:10523629
- rad3 (ATR checkpoint kinase Rad3): involved in, IMP PMID:11313465
- rad4 (BRCT domain protein Rad4): involved in, IMP PMID:7957098; IMP PMID:9268024; IBA
- rad9 (checkpoint clamp complex protein Rad9): involved in, IMP PMID:21561865; IMP PMID:8536960
- rfc2 (DNA replication factor C complex subunit Rfc2): involved in, IGI with cdc27 PMID:9862966

Shown not to apply (1):
- cdc20 (DNA polymerase epsilon catalytic subunit Cdc20): involved in, IMP PMID:9356477

Complexes and other annotated entities (1):
- DBF4-dependent hsk1 kinase complex: involved in, NAS PMID:10409743

Identifier: GO:0033314
Synonyms: mitotic cell cycle DNA replication checkpoint; mitotic DNA replication checkpoint; S-M checkpoint; S-M DNA replication checkpoint; signal transduction involved in S-M checkpoint
Parent terms: is a DNA replication checkpoint signaling; is a mitotic DNA integrity checkpoint signaling; is a mitotic G2/M transition checkpoint
